Gene set: cfhr1
Species: Homo sapiens
Database: Harmonizome dataset GeneRIF Biological Term Annotations
Description: complement factor H-related 1. This gene encodes a secreted protein belonging to the complement factor H protein family. It binds to Pseudomonas aeruginosa elongation factor Tuf together with plasminogen, which is proteolytically activated. It is proposed that Tuf acts as a virulence factor by acquiring host proteins to the pathogen surface, controlling complement, and facilitating tissue invasion. Mutations in this gene are associated with an increased risk of atypical hemolytic-uremic syndrome. [provided by RefSeq, Oct 2009] (NCBI Entrez Gene Database, 3078)
Set type: biological term
Association: gene-biological term associations from literature-supported statements describing functions of genes
Measurement: association by literature curation

Genes (11):
C3, UGT2B17, ITGB2, GSTT1, PLG, CFHR4, CFHR3, CFHR1, CFH, CFI, CD46
